Organism: Rattus norvegicus
Source: Gene Ontology annotations
Aspect: molecular function
Evidence codes: IBA biological aspect of ancestor; IDA direct assay; IEA electronic annotation; ISO sequence orthology; NAS non-traceable author statement

Genes annotated directly (8):
- Cnga1 (cyclic nucleotide gated channel subunit alpha 1): enables, IDA PMID:18048449; IBA; IEA; ISO
- Cnga2 (cyclic nucleotide gated channel subunit alpha 2): enables, IDA PMID:18048449; IDA PMID:22786723; IBA; IEA
- Cnga3 (cyclic nucleotide gated channel subunit alpha 3): enables, NAS PMID:10984544; IDA PMID:11387380; IBA; IEA; 1 more
- Cnga4 (cyclic nucleotide gated channel subunit alpha 4): enables, IDA PMID:22786723; IBA; IEA
- Cngb1 (cyclic nucleotide gated channel subunit beta 1): enables, IBA; IEA; ISO
- Cngb3 (cyclic nucleotide gated channel subunit beta 3): enables, IBA; IEA; ISO
- Pde6g (phosphodiesterase 6G): enables, IEA
- Pde6h (phosphodiesterase 6H): enables, IEA

Genes annotated directly: enables, ISO (4):
Pde5a, Pde11a, Prkg1, Pde2a

Shown not to apply (1):
- Rapgef2 (Rap guanine nucleotide exchange factor 2): enables, ISO

GO term: cGMP binding
Binding to cGMP, the nucleotide cyclic GMP (guanosine 3',5'-cyclophosphate).
Identifier: GO:0030553
Synonyms: 3',5' cGMP binding; 3',5'-cGMP binding; cyclic GMP binding
Parent terms: is a cyclic nucleotide binding; is a guanyl ribonucleotide binding; is a anion binding
